# alcohol-associated liver disease

Organism: Homo sapiens
Source: Alliance of Genome Resources disease annotations
Evidence codes: IAGP association of genotype and phenotype; IDA direct assay; IEA electronic annotation; IEP expression pattern; IMP mutant phenotype

A liver disease resulting from excessive alcohol intake.

Associated genes (54):
- TNF (tumor necrosis factor): marker via orthology, IEA based on Tnf (Rno)
- CPS1 (carbamoyl-phosphate synthase 1): marker via orthology, IEA based on Cps1 (Rno)
- GDNF (glial cell derived neurotrophic factor): marker, IEP PMID:35338490
- HFE (homeostatic iron regulator): marker via orthology, IEA based on Hfe (Rno)
- NFE2L2 (NFE2 like bZIP transcription factor 2): implicated, IAGP PMID:31340446
- CYP3A4 (cytochrome P450 family 3 subfamily A member 4): implicated, IDA PMID:9927612
- NEDD8 (NEDD8 ubiquitin like modifier): marker, IEP PMID:12533840
- CAT (catalase): marker via orthology, IEA based on Cat (Rno)
- MIF (macrophage migration inhibitory factor): marker via orthology, IEA based on Mif (Rno)
- IL1B (interleukin 1 beta): marker via orthology, IEA based on Il1b (Rno)
- OTC (ornithine transcarbamylase): marker via orthology, IEA based on Otc (Rno)
- MMP9 (matrix metallopeptidase 9): marker via orthology, IEA based on Mmp9 (Rno)
- CLDN1 (claudin 1): marker via orthology, IEA based on Cldn1 (Rno)
- PLAUR (plasminogen activator, urokinase receptor): marker, IEP PMID:22098627
- CTLA4 (cytotoxic T-lymphocyte associated protein 4): implicated, IAGP PMID:15208156
- EIF2S1 (eukaryotic translation initiation factor 2 subunit alpha): implicated via orthology, IEA based on Eif2s1 (Rno)
- CXCL2 (C-X-C motif chemokine ligand 2): marker via orthology, IEA based on Cxcl1 (Rno), Cxcl2 (Rno)
- CA3 (carbonic anhydrase 3): marker via orthology, IEA based on Ca3 (Rno)
- ALDH2 (aldehyde dehydrogenase 2 family member): implicated, IAGP PMID:1916152; IAGP PMID:3189338; IAGP PMID:12198368
- MTOR (mechanistic target of rapamycin kinase): marker, IEP PMID:31090940
- CD27 (CD27 molecule): marker via orthology, IEA based on Cd27 (Rno)
- HIF1A (hypoxia inducible factor 1 subunit alpha): marker via orthology, IEA based on Hif1a (Rno)
- HAMP (hepcidin antimicrobial peptide): marker via orthology, IEA based on Hamp (Rno)
- CXCL3 (C-X-C motif chemokine ligand 3): marker via orthology, IEA based on Cxcl1 (Rno)
- MIR155 (microRNA 155): marker, IEP PMID:31090940
- ADIPOR2 (adiponectin receptor 2): marker via orthology, IEA based on Adipor2 (Rno)
- CXCL6 (C-X-C motif chemokine ligand 6): marker via orthology, IEA based on Cxcl6 (Rno)
- GSTT1 (glutathione S-transferase theta 1): implicated, IAGP PMID:15932176; IAGP PMID:26937962
- FAS (Fas cell surface death receptor): marker, IEP PMID:26429926
- GSTM1 (glutathione S-transferase mu 1): implicated, IAGP PMID:15932176; IAGP PMID:26937962
- IL6 (interleukin 6): marker via orthology, IEA based on Il6 (Rno)
- C6 (complement C6): implicated via orthology, IEA based on C6 (Rno)
- CYP2E1 (cytochrome P450 family 2 subfamily E member 1): marker via orthology, IEA based on Cyp2e1 (Rno) | marker, IEP PMID:29401608 | implicated, IDA PMID:9927612
- CAV1 (caveolin 1): marker via orthology, IEA based on Cav1 (Rno)
- MYC (MYC proto-oncogene, bHLH transcription factor): marker, IEP PMID:26576483
- SOD1 (superoxide dismutase 1): implicated, IMP PMID:11266387
- CXCL1 (C-X-C motif chemokine ligand 1): marker via orthology, IEA based on Cxcl1 (Rno)
- BHMT (betaine--homocysteine S-methyltransferase): marker via orthology, IEA based on Bhmt (Rno)
- LPL (lipoprotein lipase): marker via orthology, IEA based on Lpl (Rno)
- TBXAS1 (thromboxane A synthase 1): marker via orthology, IEA based on Tbxas1 (Rno)
- CXCL5 (C-X-C motif chemokine ligand 5): marker via orthology, IEA based on Cxcl6 (Rno)
- ACE (angiotensin I converting enzyme): marker, IEP PMID:3028446 | implicated, IMP PMID:28691216
- ANGPT2 (angiopoietin 2): marker, IEP PMID:24959006
- VEGFA (vascular endothelial growth factor A): marker, IEP PMID:24959006
- SQSTM1 (sequestosome 1): marker, IEP PMID:31090940
- PCNA (proliferating cell nuclear antigen): marker via orthology, IEA based on Pcna (Rno)
- PSMD14 (proteasome 26S subunit, non-ATPase 14): marker via orthology, IEA based on Psmd14 (Rno)
- KEAP1 (kelch like ECH associated protein 1): marker, IEP PMID:22459801
- IGF2 (insulin like growth factor 2): marker via orthology, IEA based on Igf2 (Rno)
- UCHL5 (ubiquitin C-terminal hydrolase L5): marker via orthology, IEA based on Uchl5 (Rno)
- AGER (advanced glycosylation end-product specific receptor): marker, IEP PMID:36502724
- SLC39A13 (solute carrier family 39 member 13): marker via orthology, IEA based on Slc39a13 (Rno)
- CD59 (CD59 molecule (CD59 blood group)): marker via orthology, IEA based on Cd59b (Rno)
- CEBPA (CCAAT enhancer binding protein alpha): marker via orthology, IEA based on Cebpa (Rno)

Further genes annotated to more specific terms (80):
- ABCB11 (ATP binding cassette subfamily B member 11)
- ACTG2 (actin gamma 2, smooth muscle)
- ADIPOQ (adiponectin, C1Q and collagen domain containing)
- ADRA2A (adrenoceptor alpha 2A)
- AGT (angiotensinogen)
- AHR (aryl hydrocarbon receptor)
- AKT1 (AKT serine/threonine kinase 1)
- ALB (albumin)
- APP (amyloid beta precursor protein)
- AR (androgen receptor)
- ARRB2 (arrestin beta 2)
- BIRC3 (baculoviral IAP repeat containing 3)
- C3 (complement C3)
- CCL2 (C-C motif chemokine ligand 2)
- CCL3 (C-C motif chemokine ligand 3)
- CCL5 (C-C motif chemokine ligand 5)
- CD14 (CD14 molecule)
- CD68 (CD68 molecule)
- CNP (2',3'-cyclic nucleotide 3' phosphodiesterase)
- COL1A1 (collagen type I alpha 1 chain)
- CPT1A (carnitine palmitoyltransferase 1A)
- CRP (C-reactive protein)
- CTSB (cathepsin B)
- CYP7A1 (cytochrome P450 family 7 subfamily A member 1)
- DDR1 (discoidin domain receptor tyrosine kinase 1)
- DDR2 (discoidin domain receptor tyrosine kinase 2)
- FABP2 (fatty acid binding protein 2)
- FGF19 (fibroblast growth factor 19)
- FKBP5 (FKBP prolyl isomerase 5)
- FOXO1 (forkhead box O1)
- GABRG2 (gamma-aminobutyric acid type A receptor subunit gamma2)
- HMGCR (3-hydroxy-3-methylglutaryl-CoA reductase)
- ICAM1 (intercellular adhesion molecule 1)
- IL13 (interleukin 13)
- IL18 (interleukin 18)
- IL18BP (interleukin 18 binding protein)
- JAK2 (Janus kinase 2)
- KLF5 (KLF transcription factor 5)
- LBP (lipopolysaccharide binding protein)
- LDLR (low density lipoprotein receptor)
- LEP (leptin)
- LRP1 (LDL receptor related protein 1)
- MIR122 (microRNA 122)
- MMP13 (matrix metallopeptidase 13)
- MTHFR (methylenetetrahydrofolate reductase)
- NFKB1 (nuclear factor kappa B subunit 1)
- NFKBIA (NFKB inhibitor alpha)
- NLRP3 (NLR family pyrin domain containing 3)
- NQO1 (NAD(P)H quinone dehydrogenase 1)
- NR0B2 (nuclear receptor subfamily 0 group B member 2)
- NR1D1 (nuclear receptor subfamily 1 group D member 1)
- NR1H3 (nuclear receptor subfamily 1 group H member 3)
- NR1H4 (nuclear receptor subfamily 1 group H member 4)
- OCLN (occludin)
- PEMT (phosphatidylethanolamine N-methyltransferase)
- PLAU (plasminogen activator, urokinase)
- PPARA (peroxisome proliferator activated receptor alpha)
- PPARGC1A (PPARG coactivator 1 alpha)
- PPARGC1B (PPARG coactivator 1 beta)
- RELA (RELA proto-oncogene, NF-kB subunit)
- REN (renin)
- SCARB1 (scavenger receptor class B member 1)
- SELL (selectin L)
- SERPINE1 (serpin family E member 1)
- SERPINF1 (serpin family F member 1)
- SLC10A1 (solute carrier family 10 member 1)
- SMAD3 (SMAD family member 3)
- SOD2 (superoxide dismutase 2)
- SREBF1 (sterol regulatory element binding transcription factor 1)
- SREBF2 (sterol regulatory element binding transcription factor 2)
- STAT1 (signal transducer and activator of transcription 1)
- STAT4 (signal transducer and activator of transcription 4)
- TG (thyroglobulin)
- TGFB1 (transforming growth factor beta 1)
- TJP1 (tight junction protein 1)
- TLR2 (toll like receptor 2)
- TLR4 (toll like receptor 4)
- TLR9 (toll like receptor 9)
- UBD (ubiquitin like modifier D)
- VWF (von Willebrand factor)

Identifier: DOID:0070658
Synonyms: alcoholic liver disease; alcoholic liver diseases; alcohol-related liver disease
Parent terms: is a liver disease; is a Alcohol-Related Disorders
Child terms with annotated genes: metabolic dysfunction and alcohol associated liver disease (43); alcoholic hepatitis (33); alcoholic liver cirrhosis (29)
